Organism: Mus musculus
Source: miEAA, GO Annotations indirect mature

microRNAs (35):
mmu-miR-106b-5p, mmu-miR-10a-5p, mmu-miR-10b-5p, mmu-miR-1188-5p, mmu-miR-153-3p, mmu-miR-17-5p, mmu-miR-1941-5p, mmu-miR-24-3p, mmu-miR-29b-3p, mmu-miR-302a-3p, mmu-miR-3065-5p, mmu-miR-3071-5p, mmu-miR-3072-3p, mmu-miR-3073a-5p, mmu-miR-329-3p, mmu-miR-331-3p, mmu-miR-338-5p, mmu-miR-339-5p, mmu-miR-344-3p, mmu-miR-344c-3p, mmu-miR-362-3p, mmu-miR-466d-5p, mmu-miR-466i-3p, mmu-miR-466i-5p, mmu-miR-466k,
mmu-miR-466l-5p, mmu-miR-466q, mmu-miR-500-3p, mmu-miR-501-3p, mmu-miR-541-5p, mmu-miR-654-3p, mmu-miR-665-3p, mmu-miR-706, mmu-miR-878-5p, mmu-miR-9-5p

microRNA set: regulation of organ growth (GO:0046620)
